Set: Basomedial amygdalar nucleus, anterior part
Species: Mus musculus
Database: Enrichr library Allen Brain Atlas
Set type: genes expressed above or below the brain average in a brain structure
Resource: http://www.brain-map.org/

Up-regulated or higher (301):
Acvr2a, Acy1, Adamts18, Adcy6, Adgrl2, Ahr, Angel2, Ankmy2, Ap2m1, Arhgap19, Arhgef16, Arl5b, Armc7, Armc9, Bnc1, Aspdh, Aup1, Aurkc, Baz1b, Bcl2l2, Bcorl1, Bdh2, Blcap, Bpifb3, Brip1,
C10ORF35, C10ORF90, C5ORF42, Camk2d, Casr, Cbx5, Ccdc42, Ccdc85a, Cd209a, Cdc14b, Cdh16, Cdh2, Cdh4, Cdkn2c, Chd2, Chl1, Chmp4c, Cmbl, Commd10, Cpa3, Cpsf6, Creb5, Crhr2, Crtc2, Csrnp2,
Cxcl16, CYP4F22, Ddx39a, Ddx39b, DEFB116, Des, Dhcr7, Dhrs11, Dkk2, Dnajb12, Dnajc15, Dner, Dus1l, Dyrk1a, E2f1, E2f2, Eefsec, Egln2, Eif2ak3, Eif2b2, Eif4e3, Eif4enif1, Eipr1, Entpd6, Epcam,
Eps8l1, Ern2, Esyt3, Ets2, Evi2b, Exoc7, F8, Fastkd3, Fbrs, Fbxo8, Fcer2a, FCGR1A, Fermt1, Fgd2, Fgf1, Fgf2, Fndc3a, Fndc7, Foxj3, Fzd9, Gabrb1, Galnt11, Gas1, Gata3, Gdf1,
Glra3, Gmfb, Gnas, Gnpat, Gpr85, Gps2, Grhl1, Grik1, Grin3a, Gtf2f2, Gtf2h1, Gtf2h2, Hand1, Hinfp, Hip1, Hnf1b, Hp1bp3, Ifnar1, Igfbpl1, Ikbkb, Il20, Il2rg, Il4ra, Ildr1, Ilf2,
Ilkap, Ing4, Ino80, Itih5, Kazn, Kcnc4, Elk3, Kcnj16, Kcnk13, Kcnv2, Kctd11, Kdm4b, KIAA2022, Kif23, Kin, Klk9, Kmt5c, Krt20, Krt23, L2hgdh, Lamb3, Lime1, Litaf, Lman2l, Lmo7,
LOC102723545, LOC728392, Lrtm1, Lypd1, Mab21l1, Mc4r, Mcrip2, Mdp1, Meaf6, Mecp2, Meig1, Mep1a, Metap1d, Mios, Mnx1, Mrgprx2, Mrpl1, Mrpl27, Mrps5, Ms4a13, Mucl3, Mybpc3, Myh11, Myh4, MZT2A,
N4bp1, N4bp2l1, N4bp2l2, Nab1, Nanp, Necab2, Negr1, Nle1, Nme3, Nme4, Npat, Npy2r, Nr2e1, Nr2f1, Nrp2, Nup43, Olig2, Omg, Opn1sw, Otof, Otud6a, P2ry12, Pabpn1l, Pak3, Pbx3,
Pcdh11x, Pcdh18, Pcgf1, Pcsk1n, Pcsk9, Pex5, Pgbd1, Pigm, Pip5k1b, Pld2, Pllp, Pnck, Pnmt, Pnrc2, Ppm1m, Ppp1r7, Rax, Prph2, Prph, Prss21, Psme1, Ptbp1, Pth1r, Ptpn1, Ptpn6, Rab27a,
Rbfox1, Rdh12, Rfx1, Rhbdf2, Riok3, Ripply3, Rmnd1, Rnase12, Rnf121, Rnf208, Rnpepl1, Rsph4a, Rsrc1, Scn5a, Sdcbp2, Sema5a, Serp2, SERPINA1, Shmt1, Six1, SLC22A24, Slc25a22, Slc25a43, Slc43a1, Slc52a2,
Slc9a1, Smagp, Smpd4, Snip1, Snrnp27, Spata6, Spryd4, Sptlc1, Ssbp2, Ssr3, Stac2, Stat5b, Stim1, Syngr3, Tacr1, Tceal9, Tekt3, Tex10, Tfcp2, Tff3, Tmem11, Tmem120b, Tmem35a, Tmem39b, Tmem9,
Tnfaip3, Tnfrsf12a, Tomm6, Tox3, Tpmt, Trib2, Trpc4ap, Tsga10ip, TTC30A, Txndc11, Ucp2, Vldlr, Vps11, Vps16, Vps4a, Washc1, Wdr74, Wfikkn2, Wnt5a, Xpo7, Zbtb7c, Zcchc8, Zfp148, Zfp524, ZNF483

Down-regulated or lower (300):
Cib3, Ndufc1, Pjvk, Adamtsl3, Uqcr10, pc, Pcbd2, Or52l1, Clcn7, Trim56, Gfral, Slc16a12, Pde7a, Ctrc, Klk6, Zbtb41, Sowahb, Rnf144a, Smarcd2, Apcs, P2ry1, Gfra3, Anxa9, Atp11a, Pafah1b3,
Fancc, Myb, Krt6b, Slc61a1, Crybb2, Has2, Dguok, Zfp36l2, Scgn, Or52b4, Nmral1, Trp53i13, Sp1, Lgi4, TMEM110-MUSTN1, Tektl1, Cdr2l, Iah1, Rps17, Unc5cl, TAS2R1, Klhl9, Uba7, Col8a1, Rnf128,
Utp3, Or4k5, Bicd1, ZNF559-ZNF177, Pdcd2l, Ahcyl2, Anxa5, Slc16a1, Slc4a9, Nanos3, ZNF251, Ufsp2, Acss2, Diaph1, Mboat1, Zdhhc16, Wfikkn1, Nup54, Rtel1, Ppard, Slc15a3, Noxa1, Etfb, Acyp1, Neil1,
Fastkd2, Ccdc38, Thsd4, C2ORF44, Gnb3, Mrps11, Cln6, Rttn, Psmb2, Disp1, Srprb, Epgn, Gdf3, Pdcl3, Clvs1, LOC390937, Mxd1, Osbpl1a, Itgad, Ociad1, Angpt4, Mul1, Itgb1bp1, Qrich2, Casq1,
Foxred2, Cd300lg, Dnajc25, Kcnh8, Pom121l2, Il15ra, Grhpr, Pold4, Nrip2, Tmem41a, Gpn1, Abcc2, Lrrc8c, Fam78b, Il17re, Hepacam2, Ccr4, Or10q1, Lgals3bp, Ostn, ZNF266, Pilra, S100a4, Ttf2, Ncf4,
Lpar6, Pals2, Tmem71, Npc1, Zfp1, Rd3, C2ORF43, Slc5a12, Ppie, Tspan32, Pigx, Zfp879, Sarm1, Tlr1, Timm10, Pram1, Zc3h12c, ZNF804B, Col4a5, Rbpj, Gpx2, A4galt, ERVFRD-1, C16ORF13, Nkd1,
Rhof, Myo10, Angptl3, Nrbp1, Rtkn2, Ppp1r14a, Kif13b, Llgl1, Slc25a39, Nr2e3, Mettl1, LOC101929469, Fam81b, Mlana, Plce1, Rab34, Grm6, Nus1, Eogt, Lypla1, Ptpn13, Foxn4, Dtwd2, Cib1, Tiparp,
Hopx, Arhgef10, Ccdc61, Arhgef10l, Mcm8, Cryba2, Ltc4s, Gtpbp8, Dnpep, Pik3ap1, Lvrn, C2ORF88, Agtrap, Letm2, Emb, Cenpo, Ncr1, Clec4d, Snx9, Zswim5, Tmtc3, Mccc1, Or2b11, Pmel, Ptafr,
Fmo3, Urod, Nags, Ano10, Zcchc17, Pmp22, Snx19, Plg, Cebpg, Eml3, Pstk, Cst8, Pkd2l1, Sox13, Etfdh, Ntn4, Dnai7, Rtn4ip1, Bcl2l13, Pptc7, Sirt1, Tpo, Sec24b, Bphl, Hspg2,
Tpcn2, Rgs9bp, Kbtbd12, Abca1, SERHL2, C2ORF81, Avpr2, Or56a4, Paqr8, Zfp407, Tsc22d3, Ctdsp1, Layn, Rdh14, Gsr, Rab39b, Lsm5, Pus7l, Tnxb, Rnf152, Ppp3cc, Awat2, Rad50, Kcnn1, Itga2,
Cd55, Rem1, Dscc1, Fam135a, Rinl, Vhl, ZNF790, Brdt, Ube2u, Oxa1l, Syce1, Pak4, Prkra, Stk33, St6galnac4, Entrep1, Kifc3, Clec5a, Chtf18, SERPINB1, C22ORF23, Gp2, C9orf72, Tspan11, Cpne1,
Ccdc89, Bach2, Notch2, Adipor2, Eif3k, Padi2, Abcb9, Acadl, Wwtr1, N4bp3, Ubash3a, Mrpl18, Cyp39a1, Msx1, Ptgfr, Tlr5, Amn, Fam53c, Zfp30, Mthfd1, Magea10, Phlpp1, Camsap1, Zan, Fdxacb1
